Gene list: cell division site part
Species: Homo sapiens
Database: Harmonizome dataset GO Cellular Component Annotations 2015
Description: Any constituent part of the cell division plane, the eventual plane of cell division in a dividing cell. (Gene Ontology, GO_0032155)
Link: http://amigo.geneontology.org/amigo/term/GO:0032155
Set type: cellular component

Genes (48):
ANLN ARF6 CEP55 DCTN3 ECT2 FSD1 ITGB1 LIMA1 MAEA MASTL MEN1 MYH10 MYH2 MYH9 MYLK NDE1 NF2 OR2A4 PDXP PITPNM1 PKN1 PKN2 PLCD3 PLEKHG6 PLK4
PPP1CC PSTPIP1 RAB11A RAB11FIP3 RAB11FIP4 RAB21 RACGAP1 RALA RDX RHOA RHOB RHOC SEPTIN12 SEPTIN2 SEPTIN6 SEPTIN7 SPIRE1 SPIRE2 SSH1 STAMBP SVIL TPM3 ZFYVE19
